PMC9169495-cd-21-0813 Supplementary Methods And Figures suppst1-st10.docx-11-AKT3 AKT3
Homo sapiens, Enrichr library Rummagene kinases

Study: PMC9169495
Set type: gene sets mined from supplementary tables of open-access papers
Resource: https://rummagene.com/

Genes (33):
- HSD3B2 (hydroxy-delta-5-steroid dehydrogenase, 3 beta- and steroid delta-isomerase 2)
- ASXL1 (ASXL transcriptional regulator 1)
- MLH1 (mutL homolog 1)
- PPP2R2A (protein phosphatase 2 regulatory subunit Balpha)
- NFKBIA (NFKB inhibitor alpha)
- GNAQ (G protein subunit alpha q)
- HSD3B1 (hydroxy-delta-5-steroid dehydrogenase, 3 beta- and steroid delta-isomerase 1)
- RARA (retinoic acid receptor alpha)
- NTRK1 (neurotrophic receptor tyrosine kinase 1)
- CIC (capicua transcriptional repressor)
- FGF4 (fibroblast growth factor 4)
- CDK8 (cyclin dependent kinase 8)
- SDHA (succinate dehydrogenase complex flavoprotein subunit A)
- SRC (SRC proto-oncogene, non-receptor tyrosine kinase)
- TGFBR2 (transforming growth factor beta receptor 2)
- ERCC4 (ERCC excision repair 4, endonuclease catalytic subunit)
- FANCL (FA complementation group L)
- VEGFA (vascular endothelial growth factor A)
- KDR (kinase insert domain receptor)
- EED (embryonic ectoderm development)
- RAC1 (Rac family small GTPase 1)
- FLT3 (fms related receptor tyrosine kinase 3)
- CUL4A (cullin 4A)
- BRCA2 (BRCA2 DNA repair associated)
- MUTYH (mutY DNA glycosylase)
- SMARCA4 (SWI/SNF related BAF chromatin remodeling complex subunit ATPase 4)
- MDM2 (MDM2 proto-oncogene)
- LYN (LYN proto-oncogene, Src family tyrosine kinase)
- PAX5 (paired box 5)
- CARD11 (caspase recruitment domain family member 11)
- IRF4 (interferon regulatory factor 4)
- BARD1 (BRCA1 associated RING domain 1)
- PIK3CA (phosphatidylinositol-4,5-bisphosphate 3-kinase catalytic subunit alpha)
